Organism: Homo sapiens
Source: Enrichr library ARCHS4 Tissues
Set type: genes most highly and specifically expressed in a cell line or tissue across uniformly processed public RNA-seq samples
Resource: http://amp.pharm.mssm.edu/archs4

Genes (2315):
AACSP1, ABCA10, ABCA11P, ABCC8, ABCD2, ABCG2, ABCG4, ABHD17C, ABLIM2, ABLIM3, ACKR1, ACOT12, ACOT6, ACRV1, ACSL6, ACSM5, ACTG1P18, ACTL6B, ACTN2, ACVR1, ACVR1C, ADAD2, ADAM11, ADAM20, ADAM20P1,
ADAM21, ADAM22, ADAM23, ADAMTS16, ADAMTS19, ADAMTS8, ADCY1, ADCY10, ADCY8, ADCYAP1R1, ADGRA1, ADGRB2, ADGRB3, ADGRF5, ADGRL3, ADGRL4, ADORA3, ADRA1A, ADRA1B, ADRB1, AGBL4, AGGF1P1, AGGF1P10, AGGF1P2, AGGF1P3,
AGT, AIMP1P1, AJAP1, AK5, AK8, AKAIN1, AKAP14, AKAP6, AKR1C4, ALDH1A2, ALDH7A1P1, ALDOB, ALDOC, ALMS1P1, ALOX12B, AMD1P3, AMELX, AMER2, AMER3, AMIGO1, AMMECR1LP1, AMPH, AMY2A, AMZ2P1, ANGPTL1,
ANGPTL5, ANK2, ANK3, ANKDD1B, ANKFN1, ANKRD18B, ANKRD18CP, ANKRD18DP, ANKRD19P, ANKRD20A1, ANKRD20A10P, ANKRD20A17P, ANKRD20A19P, ANKRD20A2P, ANKRD20A3P, ANKRD20A4P, ANKRD20A5P, ANKRD20A7P, ANKRD20A8P, ANKRD26P3, ANKRD29, ANKRD30B, ANKRD30BP1, ANKRD31, ANKRD33B,
ANKRD34A, ANKRD34C, ANKRD45, ANKRD46, ANKRD62P1, ANKRD7, ANKS1B, ANO3, ANO4, ANO5, APBA1, APLNR, APLP1, APOBEC4, APOC4-APOC2, APOD, AQP1, AQP4, ARFGEF3, ARHGAP19-SLIT1, ARHGAP20, ARHGAP24, ARHGAP36, ARHGAP6, ARHGEF28,
ARHGEF33, ARL4D, ARL6, ARNT2, ARPP21, ARSF, ASB5, ASCL1, ASCL5, ASIC1, ASIC2, ASIC5, ASNSP3, ASNSP6, ASPDH, ASPHD1, ASPHD2, ASTN1, ASXL3, ATL1, ATOH7, ATP13A4, ATP13A5, ATP1A2, ATP1A3,
ATP1B1, ATP1B2, ATP2B2, ATP2B3, ATP6V1G1P2, ATP6V1G1P7, ATP6V1G2, ATP8A1, ATP8A2, ATRNL1, B3GALNT1, B3GALT1, B3GALT2, B3GAT2, B4GALNT1, B4GALT6, B4GAT1, B9D1, BAALC, BAAT, BAG4, BBOF1, BBOX1, BBS12, BCAN,
BCHE, BCL11B, BCL2L10, BDNF, BEND3P1, BEND5, BEND6, BEND7P1, BEX1, BEX2, BEX5, BFSP1, BHLHE22, BHLHE41, BMERB1, BMP2KL, BMS1P11, BMS1P16, BMS1P22, BMS1P8, BPIFB9P, BRD7P4, BRINP1, BRINP2, BRINP3,
BRMS1L, BRS3, BSN, BTBD3, BTBD8, BTNL2, BUD13P1, BUD31P2, C1GALT1P1, C1orf146, C1orf94, C1QL2, C1QL3, C1QTNF9, C1QTNF9B, C4BPAP2, C7orf57, C8orf34, CA10, CA11, CA7, CA8, CAB39L, CACNA1B, CACNA1C,
CACNA1E, CACNA1I, CACNA2D1, CACNA2D3, CACNB2, CACNB4, CACNG2, CACNG3, CADM2, CADM3, CALB1, CALM1, CALM2, CALN1, CALY, CAMK1G, CAMK2A, CAMK2B, CAMK2N1, CAMK2N2, CAMKV, CAMSAP2, CAP2, CAPN8, CAPN9,
CAPSL, CARTPT, CASP12, CASQ1, CASR, CATSPERT, CBLN2, CBLN4, CBX3P3, CBX5P1, CCDC110, CCDC13, CCDC144CP, CCDC144NL, CCDC148, CCDC160, CCDC177, CCDC178, CCDC181, CCDC184, CCDC190, CCDC3, CCDC39, CCDC85A, CCDC87,
CCDC89, CCIN, CCK, CCKBR, CCN3, CCN4, CCNA1, CCNB2P1, CCNI2, CCNL2P1, CCNO, CCSAP, CCSER1, CCT4P2, CCT7P2, CD200, CD47, CDC50CP, CDCA4P1, CDH10, CDH12, CDH18, CDH19, CDH2, CDH20,
CDH22, CDH8, CDH9, CDHR1, CDIPTOSP, CDK14, CDK20, CDK5R1, CDK5R2, CDKL2, CDKL4, CDO1, CDR1, CDRT15L2, CDS1, CELF3, CELF4, CELF5, CELF6, CELSR2, CEND1, CENPVL1, CERS1, CETN4P, CFAP144,
CFAP161, CFAP184, CFAP206, CFAP210, CFAP43, CFAP44, CFAP47, CFAP52, CFAP53, CFAP57, CFAP58, CFAP61, CFAP65, CFAP91, CGREF1, CH25H, CHCHD6, CHD5, CHGB, CHIAP3, CHIC1, CHL1, CHN1, CHODL, CHRM1,
CHRNA1, CHRNA9, CHRNB2, CHST1, CHST9, CHSY3, CIBAR2, CIMAP3, CIT, CITED1, CKMT1A, CKMT1B, CKMT2, CLCA4, CLCN4, CLDN16, CLDN22, CLDN34, CLEC19A, CLEC2A, CLEC2L, CLEC4G, CLEC9A, CLGN, CLK3P2,
CLPS, CLPSL1, CLSTN2, CLUHP10, CLUL1, CLVS1, CLVS2, CLXN, CMYA5, CNBD1, CNGA3, CNGB1, CNGB3, CNIH2, CNIH3, CNKSR2, CNN3P1, CNNM1, CNOT6LP1, CNPY1, CNR1, CNRIP1, CNTN1, CNTN3, CNTN4,
CNTN5, CNTN6, CNTNAP3P1, CNTNAP3P5, CNTNAP4, CNTNAP5, COL19A1, COL21A1, COL22A1, COL25A1, CORO2B, COX6B1P4, COX6CP13, COX6CP16, COX6CP17, COX7A1, COX7A2P1, COXFA4, CPE, CPEB3, CPLX2, CPNE4, CPNE6, CPO, CRACDL,
CREG2, CRHR1, CRHR2, CRISP2, CRYAB, CRYM, CSMD1, CSMD2, CSMD3, CSNK2A3, CSPG5, CSRNP3, CT45A10, CT45A5, CT55, CTAGE14P, CTAGE3P, CTBP2P6, CTNNA2, CTNNA3, CTNND2, CTSLP8, CTTNBP2, CTXN2, CTXN3,
CTXND1, CUBNP3, CUZD1, CX3CL1, CXADR, CXADRP3, CXXC1P1, CYCSP34, CYMP, CYP24A1, CYP2C8, CYP2E1, CYP2G1P, CYP4F32P, CYP4F60P, CYP4X1, CYP4Z1, CYP7B1, CYRIA, DAB1, DACH2, DAW1, DBX2, DCAF12L2, DCC,
DCLK1, DCLK3, DCSTAMP, DCT, DDIT4L, DDN, DDO, DDX25, DDX3P1, DDX4, DDX53, DDX55P1, DEFB108B, DEFB109B, DEFB109D, DEUP1, DGKB, DGKG, DGKI, DHFRP2, DHRS7C, DIO2, DIPK1A, DIPK1C, DIRAS2,
DIRC3, DISP3, DKK3, DLEU7, DLG2, DLG3, DLGAP1, DLGAP2, DLL3, DMAC1P1, DMRT2, DMRT3, DMRTC1B, DMTN, DNAAF11, DNAAF19, DNAH10, DNAH12, DNAH5, DNAH6, DNAH9, DNAI1, DNAI3, DNAI7, DNAJA1P5,
DNAJC12, DNAJC6, DNASE2B, DNER, DNM3, DOCK3, DOCK4, DOK5, DOK6, DPF3, DPP10, DPP6, DPRXP6, DPY19L2P1, DPY19L2P4, DRC1, DRC11, DRC2, DRD1, DRD5, DRP2, DSCAM, DTNA, DUSP26, DUSP9,
DUXAP1, DUXAP8, DYDC2, DYNC1I1, DYNLRB2, DYNLT2, E2F1, EDIL3, EDN1, EDN3, EDNRB, EEF1A1P39, EEF1AKMT1, EEF1DP4, EFCAB10, EFCAB7, EFHD1, EFL1P1, EFNA3, EFNB3, EFR3B, EGR3, EGR4, EHD3, EID3,
EIF2AP4, EIF3EP1, EIF3KP1, EIF4E1B, ELAVL3, ELAVL4, ELFN2, ELMOD1, ELOVL2, ELOVL4, EML5, EMX1, ENC1, ENDOU, ENHO, ENKUR, ENO4, ENPP5, ENPP6, ENPP7P2, ENTPD3, ENTREP1, ENTREP2, EPB41L1, EPB41L4B,
EPDR1, EPHA4, EPHA5, EPHA6, EPHA7, EPHB1, EPHX4, ERBB4, ERC2, ERICH2, ERICH3, ERLEC1P1, ERMN, ESYT3, ETNPPL, EXOC5P1, EXTL1, EYA4, F8, FABP12, FABP3, FABP6, FABP7, FABP7P1, FAIM2,
FAM107A, FAM110B, FAM131B, FAM133A, FAM133CP, FAM135B, FAM13C, FAM149A, FAM153A, FAM169A, FAM171A1, FAM171B, FAM174A, FAM181A, FAM182B, FAM184A, FAM187A, FAM218A, FAM228A, FAM229B, FAM24B, FAM27B, FAM50B, FAM78B, FAM81A,
FAM81B, FAM86MP, FAM90A11, FAM90A2P, FANK1, FAR2P2, FAT4, FAXC, FBLL1, FBXL16, FBXO16, FBXO39, FCF1P3, FCF1P5, FCRLB, FDPSP4, FEZF2, FGF1, FGF12, FGF14, FGF20, FGF7, FGF9, FHL5, FHOD3,
FIBIN, FIGN, FILIP1, FJX1, FKBP1AP2, FLRT1, FLRT3, FMN2, FNDC4, FNDC7, FNDC9, FOXD4L5, FOXD4L6, FOXG1, FOXH1, FRG1KP, FRG2B, FRMD5, FRMD7, FRMPD2, FRMPD4, FRRS1L, FSIP1, FSTL4, FUNDC1,
FUT9, FXYD7, FYTTD1P1, GABBR2, GABRA1, GABRA2, GABRA3, GABRA4, GABRA5, GABRA6, GABRB1, GABRB2, GABRB3, GABRD, GABRG1, GABRG2, GABRG3, GABRQ, GABRR3, GAD1, GAGE10, GAL3ST3, GALNT13, GALNT14, GALNT15,
GALNT17, GALNT18, GALNT8, GALNTL6, GAP43, GAPDHP16, GAPDHP49, GAPDHP66, GAREM1, GARIN1B, GARIN5A, GARNL3, GAS2, GAS2L1P2, GASK1A, GATM, GDA, GDAP1, GDAP1L1, GDF10, GDI2P2, GEMIN8P4, GFAP, GFRA2, GGTA1P,
GHSR, GIPC2, GJB5, GJB6, GLDN, GLIPR1L1, GLP2R, GLRA3, GLRB, GLS2, GLT1D1, GLUD1P6, GLUD2, GLULP5, GLYAT, GMNC, GNA14, GNAL, GNAO1, GNAZ, GNG2, GNG3, GNL3LP1, GNRHR, GOLGA7B,
GOLGA8CP, GOLGA8EP, GPC5, GPD1, GPM6A, GPM6B, GPR12, GPR135, GPR143, GPR150, GPR158, GPR162, GPR19, GPR22, GPR26, GPR27, GPR34, GPR37, GPR6, GPR61, GPR62, GPR75, GPR83, GPR85, GPR88,
GPRASP1, GPRASP2, GPRASP3, GPRC5B, GPRIN1, GRIA1, GRIA2, GRIA3, GRIA4, GRID1, GRIK2, GRIK4, GRIN2A, GRIN2B, GRIN3A, GRM1, GRM2, GRM3, GRM5, GRM7, GRM8, GRP, GSDME, GSG1L, GSTA8P,
GSTM5, GUCY1A1, GUCY1A2, GUCY1B1, GXYLT1P3, GXYLT1P4, GXYLT1P5, GXYLT1P6, H1-1, HADHAP1, HBQ1, HCG22, HCN1, HDAC1P2, HDX, HECTD2, HEPN1, HEY1, HFM1, HGF, HHATL, HHIP, HIGD1AP8, HIGD1B, HIPK4,
HLA-DPA3, HLA-DPB2, HLF, HMGB1P13, HMGB1P17, HMGB1P19, HMGB1P35, HMGB1P41, HMGB3P10, HMGB3P22, HMGB3P3, HMGB3P7, HMGCLL1, HMGN1P24, HNRNPA1P72, HNRNPDLP4, HNRNPKP5, HOMER1, HOOK1, HORMAD2, HPCA, HPCAL4, HPR, HRK, HRNR,
HS3ST4, HS6ST2, HS6ST3, HSD17B6, HSD3BP3, HSD3BP4, HSFX2, HSFY2, HSPA12A, HSPA8P4, HSPB2, HSPB3, HSPB8, HSPD1P11, HSPE1P21, HTR1A, HTR1E, HTR2A, HTR2C, HTR4, HTR5A, HYDIN, HYDIN2, IFNA21, IFT70A,
IGBP1P4, IGIP, IGKV2-26, IGKV2D-24, IGKV2D-26, IGSF1, IGSF10, IGSF11, IGSF21, IGSF22, IL13RA2, IL17D, IL1RAPL1, IL20RA, IL26, IL33, IL34, IL36R, ILDR2, IMPA1P1, IMPDH1P11, IMPG1, INA, INHBA, INHCAP,
INSL4, INSL5, INSYN2A, INSYN2B, IPO8P1, IQCJ, IQCK, IRAG2, ITGA7, ITGA8, ITIH2, ITPKA, ITPRID1, JAKMIP1, JAKMIP2, JAKMIP3, JAZF1, JPH1, JPH3, JPH4, KALRN, KBTBD11, KBTBD3, KCNA1, KCNA2,
KCNA3, KCNA4, KCNA5, KCNAB1, KCNB2, KCNC1, KCNC2, KCND2, KCND3, KCNE2, KCNF1, KCNG3, KCNH1, KCNH3, KCNH5, KCNIP1, KCNIP2, KCNIP3, KCNIP4, KCNJ1, KCNJ10, KCNJ4, KCNJ6, KCNJ9, KCNK1,
KCNK10, KCNK12, KCNK2, KCNK4, KCNK9, KCNMA1, KCNMB2, KCNMB3P1, KCNMB4, KCNN3, KCNQ2, KCNQ3, KCNQ5, KCNS2, KCNT2, KCNV1, KCNV2, KCTD16, KCTD4, KDM4D, KERA, KHDC3L, KHDRBS2, KIAA0319, KIAA0408,
KIAA1549L, KIF25, KIF3C, KIF5A, KIF5C, KIFAP3, KL, KLF9, KLHDC8A, KLHDC9, KLHL1, KLHL13, KLHL2, KLHL31, KLHL32, KLHL34, KLHL4, KLHL41, KLK5, KLK6, KLK7, KLRA1P, KNCN, KNDC1, KRABD1,
KRT18P41, KRT222, KRT86, KRT8P13, KRT8P15, KRTAP16-1, KRTAP5-10, KRTAP5-11, KRTAP5-9, KSR2, LAIR2, LAMP5, LCA5, LDB2, LDHAL6EP, LEFTY1, LGI1, LGI3, LGI4, LGR5, LHFPL3, LHFPL7, LHX2, LIMCH1, LIN7A,
LINC01556, LINGO1, LINGO2, LIPI, LIPJ, LIX1, LMBRD2, LMNTD1, LMO3, LNP1, LNX1, LOC102723475, LONRF2, LORICRIN, LPA, LPL, LRATD1, LRCH2, LRFN2, LRFN5, LRIT2, LRIT3, LRP11, LRP1B, LRRC10B,
LRRC38, LRRC3B, LRRC4, LRRC4C, LRRC53, LRRC55, LRRC66, LRRC7, LRRC73, LRRC9, LRRIQ1, LRRN1, LRRN3, LRRTM1, LRRTM2, LRRTM3, LRRTM4, LRTM2, LSAMP, LSM3P4, LTO1P1, LURAP1L, LVRN, LY6G6D, LY6H,
LY96, LYPD1, LYPD6, LYPD6B, LYPD8, LYRM9, LYZL4, MAEL, MAGEC2, MAGEC3, MAGEE2, MAGEH1, MAGEL2, MAL2, MALRD1, MAMLD1, MAN1A2P1, MANEAL, MAOB, MAP10, MAP1A, MAP1B, MAP2, MAP6, MAP6D1,
MAP7, MAP7D2, MAP9, MAPK10, MAPK4, MARCHF11, MARK1, MAS1, MATCAP2, MATN3, MBL3P, MBLAC2, MCF2, MCFD2P1, MCHR1, MCOLN3, MCTP1, MDGA2, MDH1B, ME1, MED28P3, MED28P8, MEGF10, MEGF11, MEI4,
MEIG1, MEIOB, MEOX2, METTL24, MFAP3L, MGARP, MICU3, MIP, MIPEPP1, MIPEPP3, MIX23P3, MKRN5P, MLF1, MLIP, MLLT10P1, MLLT10P2, MLLT11, MMD, MMD2, MMP16, MORC1, MORN5, MPP2, MPPED2, MRAP2,
MRO, MRPS10P1, MRPS36P4, MRTFB, MS4A8, MSANTD3-TMEFF1, MSH4, MSTN, MT1G, MT1M, MT3, MTAPP1, MTAPP2, MTARC2, MTATP6P15, MTATP6P16, MTCO1P1, MTCO2P11, MTCO2P16, MTCO2P19, MTCO3P39, MTCYBP14, MTCYBP23, MTCYBP32, MTMR7,
MTND1P11, MTND1P32, MTND2P2, MTND2P26, MTND3P13, MTND4P11, MTND4P34, MTND5P16, MTND5P26, MTND5P32, MTND5P33, MTND6P32, MTUS2, MUPP, MYBPC1, MYBPHL, MYH1, MYH13, MYH15, MYH4, MYH7, MYH8, MYO16, MYO5B, MYOM2,
MYOT, MYRFL, MYRIP, MYT1L, NAA11, NAALAD2, NALCN, NALF1, NANOGNBP2, NANOS3, NAP1L2, NAP1L3, NAP1L5, NAPB, NAPG, NBEA, NBEAP1, NBEAP3, NBPF4, NBPF5P, NBPF6, NCAM2, NCAN, NCDN, NCEH1,
NDFIP2, NDP, NDRG4, NDST3, NDUFA3P4, NDUFA9P1, NDUFAB1P1, NDUFAF4P1, NDUFS5P1, NEBL, NECAB1, NECAP1, NEFL, NEFM, NEGR1, NEK10, NEK4P2, NELL2, NETO1, NEURL1B, NEUROD6, NEUROG2, NEUROG3, NEXMIF, NFIA,
NFIB, NGB, NGEF, NHLH2, NIPSNAP3B, NKAIN1, NKAIN2, NKAIN3, NKAPL, NKIRAS1, NLGN1, NLGN3, NLGN4X, NLRP9P1, NMBR, NMD3P1, NME5, NME9, NMNAT1P1, NMNAT2, NMNAT3, NNAT, NOL4, NOL8P1, NOS1AP,
NOVA1, NOX1, NOX3, NPM1P11, NPM2, NPPC, NPTX1, NPTX2, NPTXR, NPY, NPY1R, NPY2R, NPY5R, NR2E1, NR2E3, NR3C2, NRCAM, NRG3, NRGN, NRN1, NRXN1, NRXN3, NSF, NSG2, NTF3,
NTM, NTRK2, NTRK3, NTS, NTSR2, NUAK1, NUDT10, NUDT11, NUPR2, NUS1P2, NWD2, NXF2, NXF2B, NXF4, NXF5, NXPH1, NXPH2, OCA2, OCM, ODAD2P1, ODAD4, OGDHL, OGFOD1P1, OLFM1, OLFM3,
OMD, OMG, ONECUT2, OOSP1, OOSP1P2, OPALIN, OPCML, OPN1SW, OPN4, OPRK1, OR10A5, OR10AE1P, OR12D3, OR13C5, OR14I1, OR1B1, OR1F1, OR1H1P, OR1L3, OR1Q1, OR1X1P, OR2AK2, OR2C1, OR2D3, OR2H1,
OR2L13, OR2L2, OR2L5, OR2L6P, OR2L8, OR2L9P, OR2T32P, OR2X1P, OR3A2, OR4F13P, OR4F21, OR4F3, OR5AH1P, OR5AK4P, OR5K2, OR6A2, OR7A5, OR7E102P, OR7E12P, OR7E154P, OR7E157P, OR7E22P, OR7E26P, OR7M1P, OSCP1,
OTOF, OTOGL, OTOS, OTUD7A, OVGP1, OXGR1, P2RX2, P2RX6P, P2RY12, P2RY13, PABPC1L2A, PABPC1L2B, PABPC1P8, PABPC5, PACRG, PACSIN1, PAGE4, PAICSP4, PAK3, PAK5, PAK6, PALM2AKAP2, PAMR1, PAPOLB, PAPPA2,
PAQR9, PARM1, PARP4P3, PATE1, PATE3, PAX7, PCDH15, PCDH17, PCDH19, PCDH20, PCDH7, PCDH8, PCDH8P1, PCDH9, PCDHA1, PCDHA11, PCDHA13, PCDHA2, PCDHA3, PCDHA6, PCDHA8, PCDHAC2, PCDHB10, PCDHB12, PCDHB14,
PCDHB17P, PCDHB18P, PCDHB19P, PCDHB2, PCDHB3, PCDHB4, PCDHB5, PCDHB6, PCDHB7, PCDHGA2, PCDHGA3, PCDHGA4, PCDHGA9, PCDHGC5, PCLO, PCOLCE2, PCP4, PCP4L1, PCSK1, PCSK2, PDC, PDE1A, PDE2A, PDE4DIPP1, PDE6H,
PDE8B, PDIA2, PDLIM1P2, PDYN, PDZD9, PDZPH1P, PDZRN4, PEBP4, PEG3, PENK, PEX12, PEX5L, PFN2, PFN4, PGA3, PGA4, PGA5, PGAM1P4, PGAM2, PGAP4, PGBD4P3, PGBD5, PGM2L1, PHACTR3, PHB1P13,
PHB1P4, PHEX, PHF24, PHOSPHO2, PHYHIP, PHYHIPL, PI15, PIANP, PIGFP2, PIGZ, PIH1D2, PIN1P1, PIP5K1B, PIRT, PIWIL2, PJVK, PKIA, PKMP3, PLA2G4F, PLAAT1, PLAAT5, PLAC8L1, PLCB1, PLCL1, PLEKHB1,
PLGLB1, PLIN1, PLK2, PLP1, PLPP4, PLPPR1, PLPPR4, PLPPR5, PLSCR4, PLXNA4, PMP2, PNCK, PNMA2, PNMA5, PNMA8A, PNMA8B, PNPT1P1, POPDC3, POTEB3, POU1F1, POU2AF3, PPARGC1A, PPFIA2, PPFIA4, PPM1AP1,
PPM1E, PPP1R14C, PPP1R1A, PPP1R1B, PPP1R1C, PPP1R42, PPP1R9A, PPP2R2B, PPP2R2C, PPP3CA, PPP3R2, PPP4R4, PRB2, PRDM8, PRELID3BP5, PREPL, PRH2, PRICKLE1, PRICKLE2, PRKAA2, PRKACB, PRKCE, PRKCG, PRMT8, PROK1,
PROX1, PRPH2, PRR18, PRR23D1, PRR23D2, PRRT1, PRSS3, PRSS37, PRSS51, PRSS54, PRTFDC1, PRUNE2, PSD2, PSD3, PSPC1P1, PSRC1, PTER, PTF1A, PTGDS, PTGER4P2, PTGES3P2, PTGFR, PTH2R, PTHLH, PTP4A1P1,
PTP4A1P6, PTP4A2P2, PTPN20, PTPN20CP, PTPN5, PTPRD, PTPRN, PTPRN2, PTPRO, PTPRQ, PTPRR, PTPRT, PTPRZ1, PTTG2, PURG, PWWP2AP1, PWWP3B, PYDC1, PZP2P, RAB27B, RAB28P5, RAB33A, RAB39B, RAB3A, RAB3C,
RAB40A, RAB40AL, RAB40B, RAB41, RAB6B, RAB6C, RAB6C-AS1, RAB9B, RAD51AP2, RALGAPA1P1, RALYL, RAMP1, RAMP2, RANBP3L, RANP3, RANP4, RAP1GAP, RAPGEF4, RAPGEF5, RAPGEFL1, RARB, RASAL1, RASD2, RASGEF1A, RASGRF1,
RASGRF2, RASGRP1, RASL10A, RASL12, RBFOX1, RBM11, RBM22P3, RBM24, RCAN2, REEP1, REP15, RERGL, RESP18, RETREG1, RFESD, RFPL1, RFPL2, RFPL4AP6, RFX3, RFX4, RGN, RGS20, RGS22, RGS4, RGS5,
RGS6, RGS7, RGS7BP, RGS8, RHBDL3, RIIAD1, RIMBP2, RIMS1, RIMS4, RIPPLY2, RIT2, RMDN2, RNF112, RNF128, RNF175, RNF180, RNF182, ROPN1, ROPN1B, ROPN1L, RPA4, RPE65, RPL12P20, RPL12P24, RPL12P30,
RPL13AP17, RPL17P19, RPL21P32, RPL21P54, RPL23AP32, RPL23AP49, RPL23AP80, RPL23AP94, RPL30P13, RPL32P26, RPL34P6, RPL39P18, RPL39P40, RPL5P13, RPL7AP28, RPL7L1P9, RPL7P18, RPL7P29, RPL7P43, RPRML, RPS20P20, RPS20P5, RPS23P5, RPS3AP23, RPS3AP35,
RPS4XP4, RPS7P12, RPSAP41, RPSAP69, RPSAP70, RRAGB, RRH, RS1, RSPH1, RSPH14, RSPH4A, RSPO2, RSPO3, RTL1, RTL4, RTL9, RTN1, RTN4RL1, RTN4RL2, RTP5, RUFY3, RUNDC3A, RUNDC3B, RWDD2A, RXRG,
RYR2, S100B, SAGE1, SAMD12, SAMD13, SAMD15, SATL1, SAXO2, SCAMP5, SCAND3, SCAND3P1, SCG2, SCG3, SCG5, SCGB1D2, SCGB2A1, SCHIP1, SCN1A, SCN2A, SCN2B, SCN3A, SCN3B, SCN4B, SCN8A, SCNN1G,
SCOC, SDCBP2, SDR16C5, SEC14L2, SEMA3C, SEMA5A, SEMA5B, SEMA6D, SEPHS1P1, SEPTIN3, SEPTIN7P9, SERP2, SERPINA3, SERPINE3, SERPINI1, SERPINI2, SERTAD4BP, SERTM1, SETP11, SEZ6L, SGCD, SGCG, SGIP1, SGO1P1, SH2D4B,
SH2D5, SH3BGR, SH3BGRL2, SH3GL2, SH3GL3, SHANK2, SHC3, SHISA6, SHISA7, SHISAL1, SHROOM2, SHTN1, SIAH3, SIRT4, SLC10A5, SLC12A1, SLC12A5, SLC14A1, SLC15A5, SLC16A14, SLC17A6, SLC17A7, SLC1A1, SLC1A2, SLC1A3,
SLC22A10, SLC22A15, SLC22A17, SLC22A3, SLC24A2, SLC24A3, SLC25A15P5, SLC25A18, SLC25A24P1, SLC25A24P2, SLC25A27, SLC25A31, SLC27A2, SLC2A13, SLC30A10, SLC30A3, SLC35F1, SLC35F3, SLC35F4, SLC38A11, SLC38A8, SLC39A12, SLC41A2, SLC45A1, SLC45A2,
SLC47A1, SLC47A1P1, SLC4A10, SLC4A3, SLC60A1, SLC6A1, SLC6A13, SLC6A15, SLC6A17, SLC7A10, SLC7A14, SLC7A4, SLC8A2, SLC8A3, SLC9A2, SLC9A3P2, SLC9A5, SLC9A6, SLC9C2, SLCO1C1, SLIT1, SLITRK1, SLITRK2, SLITRK3, SLITRK4,
SLN, SMCO3, SMIM10L2A, SMIM10L2B, SMIM13, SMIM17, SMIM18, SMIM2, SMIM43, SMIM45, SMKR1, SMLR1, SNAP25, SNAP91, SNAPC5P1, SNCA, SNCB, SNHG33, SNPH, SNRPCP3, SNRPGP10, SNTG1, SNX10, SNX18P4, SNX32,
SOBP, SOHLH1, SOHLH2, SORBS2, SORCS3, SOSTDC1, SOWAHA, SOX1, SOX15, SOX21, SPAG17, SPAG8, SPARCL1, SPATA22, SPATA3, SPATA31A6, SPATA31B1P, SPATA31C2, SPATA31F3, SPATA9, SPESP1, SPHKAP, SPIN3, SPINK13, SPINK8,
SPMIP6, SPOCK1, SPOCK3, SPON1, SPP1, SPTSSB, SPX, SRRM3, SRRM4, SSPN, SSTR1, SSTR3, SSTR4, SSX2IP, SSX3, ST6GALNAC3, ST6GALNAC5, ST8SIA3, STAC2, STEAP2, STH, STK32A, STMN2, STMN4, STOX1,
STOX2, STPG2, STS, STUM, STX1A, STXBP5L, STXBP6, STYK1, SUDS3P1, SULT4A1, SUMO2P17, SUSD4, SUSD5, SV2B, SV2C, SVOP, SYBU, SYCE1, SYCP2, SYN1, SYN2, SYN3, SYNDIG1, SYNGR3, SYNGR4,
SYNJ1, SYNPR, SYS1-DBNDD2, SYT1, SYT10, SYT13, SYT14P1, SYT16, SYT17, SYT3, SYT4, SYT6, SYT7, SYT9, SYTL5, TAC1, TACR1, TACR2, TAF7L, TAF9BP1, TAF9P3, TAFA1, TAFA2, TAFA5, TAGLN3,
TAS2R1, TAS2R10, TAS2R12P, TAS2R14, TAS2R15P, TAS2R30, TAS2R31, TAS2R50, TAS2R64P, TAS2R8, TAS2R9, TATDN2P3, TBC1D26, TBR1, TBX22, TCEAL1, TCEAL2, TCEAL5, TCEAL6, TCEAL7, TCP10L, TCP10L2, TCP10L3, TCP11X2, TDH,
TDO2, TDRD5, TDRD6, TDRD9, TDRP, TECTA, TECTB, TEKT1, TENM1, TENM2, TEX12, TEX15, TEX26, TF, TGFA, TGFB2, THAP10, THAP12P2, THAP12P5, THAP12P8, THEMIS, THNSL1, THRB, THSD1, THSD7A,
THSD7B, THY1, TIAM1, TIGD4, TIPE3, TKTL2, TLCD4-RWDD3, TLK1P1, TLK2P1, TLL1, TMED11P, TMEFF2, TMEM100, TMEM108, TMEM121B, TMEM130, TMEM132B, TMEM132D, TMEM151A, TMEM151B, TMEM158, TMEM163, TMEM17, TMEM178A, TMEM179,
TMEM196, TMEM200A, TMEM200C, TMEM215, TMEM229A, TMEM232, TMEM233, TMEM244, TMEM255A, TMEM31, TMEM35A, TMEM59L, TMEM74, TMEM81, TMIE, TMIGD3, TMOD2, TMPOP1, TMPRSS11A, TMPRSS11CP, TMPRSS11D, TMPRSS11GP, TMT1B, TMTC1, TNFRSF13B,
TNFSF18, TNNI3K, TNNT2, TNPO1P1, TNR, TOPAZ1, TOPORSLP, TP53TG3B, TP53TG3D, TP53TG3F, TPD52L1, TPM4P1, TPPP, TPTE2, TPTE2P1, TPTE2P5, TRAM1L1, TRAPPC13P1, TRBV26OR9-2, TRHR, TRIL, TRIM2, TRIM23, TRIM26BP, TRIM43,
TRIM43B, TRIM51FP, TRIM53BP, TRIM60P17, TRIM60P18, TRIM64B, TRIM9, TRPA1, TRPC1, TRPC4, TRPC5, TRPC5OS, TRPM3, TSGA10, TSHB, TSHR, TSHZ2, TSNAXIP1, TSPAN16, TSPAN19, TSPAN7, TSPYL5, TTBK1, TTC23L, TTC3P1,
TTC9B, TTLL7, TUB, TUBA3D, TUBA8, TUBB4A, TUNAR, TVP23CP2, TXLNB, TYRP1, UBE2FP3, UBE2QL1, UBL5P2, UBTFL5, UBTFL6, UBXN10, UCHL1, UHRF2P1, ULBP1, ULBP2, UNC13A, UNC5A, UNC5C, UNC5D, UNC79,
UNGP3, UOX, UPK2, UPP2, UQCRHP1, UQCRHP2, USH1C, USH2A, USP17L1, USP17L11, USP17L15, USP17L2, USP17L4, USP17L6P, USP17L7, USP2, USP32P3, USP51, USP9YP14, VAT1L, VAX2, VDAC1P13, VDAC2P1, VEGFD, VIM2P,
VIP, VN1R107P, VN1R108P, VN1R110P, VN1R20P, VN1R46P, VN1R48P, VN1R51P, VN1R81P, VN1R85P, VN1R87P, VN1R93P, VN2R19P, VSNL1, VSTM2A, VSTM2B, VSTM2L, VSTM5, VWA3A, VWA5A, VWA5B2, VWC2, VWC2L, VWFP1, WASF1,
WASF3, WASF4P, WDR17, WDR47, WDR49, WFDC12, WIF1, WIPF3, WNT10B, WNT8A, WSCD2, XK, XKR6, XRCC4, XRCC6P4, YIPF7, YPEL4, YWHABP2, ZBBX, ZBED8, ZBTB20, ZC2HC1A, ZCCHC12, ZCCHC18, ZDBF2,
ZDHHC11B, ZDHHC19, ZDHHC22, ZEB2P1, ZFP1, ZFP2, ZFP28, ZFPM2, ZIM2, ZKSCAN8P1, ZMAT4, ZMYND12, ZNF112, ZNF177, ZNF184, ZNF204P, ZNF209P, ZNF214, ZNF223, ZNF239, ZNF25, ZNF287, ZNF30, ZNF33BP1, ZNF355P,
ZNF365, ZNF385B, ZNF391, ZNF404, ZNF441, ZNF449, ZNF484, ZNF488, ZNF502, ZNF534, ZNF536, ZNF540, ZNF565, ZNF572, ZNF582, ZNF602P, ZNF603P, ZNF658B, ZNF663P, ZNF676, ZNF709, ZNF725P, ZNF726, ZNF727, ZNF728,
ZNF75BP, ZNF781, ZNF804A, ZNF804B, ZNF807P, ZNF831, ZNF833P, ZNF840P, ZNF883, ZNF885P, ZNF98, ZP3RP, ZPBP2, ZSCAN31, ZSWIM2

Set: DENTATE GRANULE CELL
